DBP (Homo sapiens): relations recorded in curated interaction databases

DBP interacts with ATF3 (IntAct/BioGRID) [PMID 23661758]; BATF (BIND/IntAct/BioGRID) [PMID 12805554, 23661758]; BATF2 (IntAct/BioGRID) [PMID 23661758]; BATF3 (BIND/IntAct/BioGRID) [PMID 12805554, 23661758]; CEBPA (IntAct/BioGRID/HPRD) [PMID 8499951, 23661758]; CEBPB (BIND) [PMID 12805554]; CEBPG (BIND/IntAct/BioGRID) [PMID 12805554, 23661758]; CLOCK (BioGRID) [PMID 23555304]; DDIT3 (BIND/IntAct/BioGRID) [PMID 12805554, 21988832, 23661758]; DDX39A (BioGRID) [PMID 32393512]; EP300 (HPRD) [PMID 10364202]; EPAS1 (BioGRID) [PMID 23661758]; HLF (BIND/IntAct/BioGRID/HPRD) [PMID 10073576, 12805554, 21988832, 23661758]; HNF4A (BIND) [PMID 14988562]; IFI16 (BioGRID) [PMID 25693804]; JUN (BIND) [PMID 12805554]; MAX (BIND) [PMID 12808131]; MYC (BIND) [PMID 12808131]; RIGI (BioGRID) [PMID 32513696]; TEF (BIND/HPRD) [PMID 12805554].
DBP is in a complex with BATF (IntAct) [PMID 14681455, 23661758, 28186491]; BATF2 (IntAct) [PMID 14681455, 23661758, 28186491]; BATF3 (IntAct) [PMID 14681455, 23661758, 28186491].